# GO0002756 myd88 independent toll like receptor signaling pathway

Organism: Homo sapiens
Source: miEAA, miRWalk GO mature

microRNAs (132):
- hsa-miR-92a-3p
- hsa-miR-769-3p
- hsa-miR-374b-5p
- hsa-miR-20a-5p
- hsa-miR-200a-3p
- hsa-miR-30a-3p
- hsa-miR-378a-3p
- hsa-miR-484
- hsa-miR-132-3p
- hsa-let-7c-5p
- hsa-miR-423-5p
- hsa-miR-98-5p
- hsa-miR-615-3p
- hsa-miR-221-3p
- hsa-miR-769-5p
- hsa-miR-186-5p
- hsa-miR-320b
- hsa-miR-373-3p
- hsa-miR-148b-5p
- hsa-miR-142-3p
- hsa-miR-1226-5p
- hsa-miR-99a-5p
- hsa-miR-34a-5p
- hsa-miR-17-5p
- hsa-miR-7-5p
- hsa-miR-1229-3p
- hsa-miR-146b-5p
- hsa-miR-26b-5p
- hsa-miR-182-5p
- hsa-miR-193b-3p
- hsa-miR-125a-5p
- hsa-miR-92a-1-5p
- hsa-miR-199a-3p
- hsa-miR-29b-3p
- hsa-miR-200c-3p
- hsa-miR-210-3p
- hsa-miR-342-3p
- hsa-miR-140-3p
- hsa-miR-181b-5p
- hsa-miR-18a-5p
- hsa-miR-151a-3p
- hsa-miR-146a-5p
- hsa-miR-101-3p
- hsa-miR-148a-3p
- hsa-miR-30e-5p
- hsa-miR-200b-3p
- hsa-miR-21-5p
- hsa-miR-92b-3p
- hsa-miR-125b-5p
- hsa-miR-503-5p
- hsa-miR-328-3p
- hsa-miR-425-5p
- hsa-miR-423-3p
- hsa-miR-361-5p
- hsa-miR-30a-5p
- hsa-miR-9-5p
- hsa-miR-93-5p
- hsa-let-7b-5p
- hsa-miR-214-3p
- hsa-miR-181a-5p
- hsa-miR-30c-5p
- hsa-miR-29c-3p
- hsa-miR-320a-3p
- hsa-miR-124-3p
- hsa-miR-1226-3p
- hsa-miR-128-3p
- hsa-miR-23a-5p
- hsa-miR-27a-3p
- hsa-miR-218-5p
- hsa-miR-26a-5p
- hsa-miR-663a
- hsa-miR-145-5p
- hsa-miR-199a-5p
- hsa-miR-335-5p
- hsa-miR-324-5p
- hsa-miR-296-5p
- hsa-miR-223-3p
- hsa-miR-16-5p
- hsa-miR-30d-5p
- hsa-miR-30b-5p
- hsa-miR-324-3p
- hsa-miR-30e-3p
- hsa-miR-18a-3p
- hsa-miR-15b-5p
- hsa-miR-23b-3p
- hsa-miR-760
- hsa-miR-421
- hsa-miR-196a-5p
- hsa-miR-1296-5p
- hsa-miR-375-3p
- hsa-miR-24-3p
- hsa-miR-96-5p
- hsa-miR-185-5p
- hsa-miR-103a-3p
- hsa-miR-139-5p
- hsa-miR-424-5p
- hsa-miR-149-5p
- hsa-miR-29a-3p
- hsa-miR-10a-5p
- hsa-miR-877-5p
- hsa-miR-100-5p
- hsa-miR-497-5p
- hsa-miR-192-5p
- hsa-miR-203a-3p
- hsa-miR-15a-5p
- hsa-miR-34b-5p
- hsa-miR-93-3p
- hsa-let-7a-5p
- hsa-miR-330-5p
- hsa-miR-590-3p
- hsa-miR-215-5p
- hsa-miR-766-3p
- hsa-miR-296-3p
- hsa-miR-19b-3p
- hsa-miR-122-5p
- hsa-miR-744-5p
- hsa-miR-143-3p
- hsa-miR-483-5p
- hsa-miR-25-3p
- hsa-miR-141-3p
- hsa-miR-155-5p
- hsa-miR-195-5p
- hsa-miR-27b-3p
- hsa-miR-106b-5p
- hsa-miR-1-3p
- hsa-miR-19a-3p
- hsa-let-7f-5p
- hsa-miR-28-5p
- hsa-miR-1287-5p
- hsa-miR-33a-5p
- hsa-miR-222-3p
- hsa-miR-31-5p
